small-subunit processome assembly
Canis lupus familiaris, Gene Ontology annotations

The aggregation, arrangement and bonding together of proteins and RNA molecules to form a small-subunit processome.

Identifier: GO:0034462
Synonyms: small subunit processome assembly; SSU processome assembly
Parent terms: is a protein-RNA complex assembly; part of cytosolic small ribosomal subunit assembly
Aspect: biological process
Evidence codes: IBA biological aspect of ancestor; IEA electronic annotation; ISS sequence or structural similarity

Genes annotated directly (3):
- XRCC5 (X-ray repair cross complementing 5): involved in, IEA
- ABT1 (activator of basal transcription 1): involved in, IBA; IEA
- PRKDC (protein kinase, DNA-activated, catalytic subunit): involved in, ISS
